# Ragulator complex (GO:0071986)

Organism: Homo sapiens
Source: miEAA, GO Annotations indirect mature

microRNAs (83):
- hsa-miR-548d-3p
- hsa-miR-3135b
- hsa-miR-20a-5p
- hsa-miR-4699-5p
- hsa-miR-501-5p
- hsa-miR-221-3p
- hsa-miR-215-5p
- hsa-miR-548ai
- hsa-miR-520b-3p
- hsa-miR-4421
- hsa-miR-548j-3p
- hsa-miR-615-3p
- hsa-miR-548s
- hsa-miR-548h-3p
- hsa-miR-516a-3p
- hsa-miR-5699-3p
- hsa-miR-548ba
- hsa-miR-4329
- hsa-miR-6761-5p
- hsa-miR-374a-5p
- hsa-miR-362-3p
- hsa-miR-7152-5p
- hsa-miR-378j
- hsa-miR-4495
- hsa-miR-514b-3p
- hsa-miR-1287-5p
- hsa-miR-3200-5p
- hsa-miR-424-5p
- hsa-miR-519d-3p
- hsa-miR-1183
- hsa-miR-106a-5p
- hsa-miR-6792-5p
- hsa-miR-4452
- hsa-miR-548ah-3p
- hsa-miR-548ag
- hsa-miR-539-5p
- hsa-miR-548z
- hsa-miR-6806-5p
- hsa-miR-8485
- hsa-miR-6849-3p
- hsa-miR-646
- hsa-miR-548bb-3p
- hsa-miR-548p
- hsa-miR-548am-3p
- hsa-miR-93-5p
- hsa-miR-17-5p
- hsa-miR-766-3p
- hsa-miR-374b-5p
- hsa-miR-519a-3p
- hsa-miR-548ae-3p
- hsa-miR-331-3p
- hsa-miR-516b-3p
- hsa-miR-548x-3p
- hsa-miR-329-3p
- hsa-miR-136-5p
- hsa-miR-3613-3p
- hsa-miR-519c-3p
- hsa-miR-489-3p
- hsa-miR-3941
- hsa-miR-526b-3p
- hsa-miR-24-3p
- hsa-miR-4251
- hsa-miR-3190-5p
- hsa-miR-20b-5p
- hsa-let-7c-5p
- hsa-miR-106b-5p
- hsa-miR-519b-3p
- hsa-miR-3977
- hsa-miR-603
- hsa-miR-548aj-3p
- hsa-miR-3926
- hsa-miR-514a-3p
- hsa-miR-548aq-3p
- hsa-miR-548ac
- hsa-miR-6839-5p
- hsa-miR-570-5p
- hsa-miR-6748-3p
- hsa-miR-192-5p
- hsa-miR-7162-5p
- hsa-miR-2115-5p
- hsa-miR-3145-3p
- hsa-miR-16-5p
- hsa-miR-6844
